Organism: Drosophila melanogaster
Source: Gene Ontology annotations
Aspect: molecular function
Evidence codes: IBA biological aspect of ancestor

Genes annotated directly (2):
- CG31637 (uncharacterized protein): enables, IBA
- CG9550 (uncharacterized protein): enables, IBA

GO term: N-acetylglucosamine 6-O-sulfotransferase activity
Catalysis of the reaction: 3'-phosphoadenosine 5'-phosphosulfate + N-acetyl-D-glucosamine = adenosine 3',5'-bisphosphate + N-acetyl-D-glucosamine 6-sulfate.
Identifier: GO:0001517
Synonyms: N-acetylglucosamine 6-O-sulphotransferase activity
Parent terms: is a sulfotransferase activity
